Compound: PD139698
Species: Homo sapiens
Database: Probes & Drugs

Targets (4):
- TGM2 (transglutaminase 2): biochemical pActivity 6.96
- F13A1 (coagulation factor XIII A chain): covalent; biochemical pActivity 6.51
- TGM3 (transglutaminase 3): covalent
- TGM1 (transglutaminase 1): biochemical pActivity 5.22
